Organism: Homo sapiens
Source: Alliance of Genome Resources disease annotations
Evidence codes: IAGP association of genotype and phenotype; IEA electronic annotation

Associated genes (1):
- TP63 (tumor protein p63): implicated, IAGP PMID:26470833; IAGP PMID:11903230; IAGP PMID:12161593; 2 more | implicated via orthology, IEA based on Trp63 (Mmu)

Disease: ectrodactyly, ectodermal dysplasia, and cleft lip-palate syndrome 3
An EEC syndrome characterized by autosomal dominant inheritance of absence of the central parts of the hands and feet, resulting in split-hand/foot malformation, ectodermal dysplasia, and cleft lip with or without cleft palate that has material basis in heterozygous mutation in the TP63 gene on chromosome 3q28.
Identifier: DOID:0060783
Synonyms: EEC3; EEC Syndrome 3
Parent terms: is a EEC syndrome; is a Congenital Foot Deformities; is a Congenital Hand Deformities
